Organism: Mus musculus
Source: miEAA, miRPathDB GO Biological process mature

microRNAs (2):
mmu-miR-1932, mmu-miR-450a-5p

microRNA set: regulation of mitotic spindle organization
